CCT5 (Saccharomyces cerevisiae): relations recorded in curated interaction databases

CCT5 interacts with CCT2 (IntAct) [PMID 16429126, 21701561]; CCT3 (IntAct/BioGRID) [PMID 16762366, 18511909, 20600117, 21701561, 27775711]; CCT4 (IntAct) [PMID 16429126, 21701561]; CCT6 (IntAct/BioGRID) [PMID 16429126, 18511909, 21701561]; CCT7 (IntAct) [PMID 16429126, 21701561]; CCT8 (IntAct) [PMID 16429126, 21701561]; CDC20 (IntAct/BioGRID) [PMID 11805837]; CDC25 (IntAct) [PMID 16429126]; FBP1 (IntAct) [PMID 19536198]; HGH1 (IntAct) [PMID 16429126]; LRG1 (IntAct) [PMID 19536198]; LSG1 (IntAct) [PMID 19536198]; MRPL3 (IntAct) [PMID 16429126]; PEX7 (IntAct/BioGRID) [PMID 11805837]; PLP2 (IntAct) [PMID 16429126, 21701561]; PWP1 (IntAct/BioGRID) [PMID 11805837]; RPN1 (IntAct) [PMID 19536198]; SSA1 (IntAct/BioGRID) [PMID 19536198]; TAF5 (IntAct/BioGRID) [PMID 11805837, 21734642]; TAF9 (IntAct/BioGRID) [PMID 21734642]; TCP1 (IntAct) [PMID 21701561]; TOM1 (BioGRID) [PMID 27552055]; UTP18 (IntAct) [PMID 19536198]; VPS8 (IntAct) [PMID 19536198].
CCT5 is in a complex with CCT2 (IntAct) [PMID 14681455]; CCT3 (IntAct) [PMID 14681455]; CCT4 (IntAct) [PMID 14681455]; CCT6 (IntAct) [PMID 14681455]; CCT7 (IntAct) [PMID 14681455]; CCT8 (IntAct) [PMID 14681455]; TCP1 (IntAct) [PMID 14681455].